hsa-miR-4257
Homo sapiens, Harmonizome dataset TargetScan Predicted Nonconserved microRNA Targets

Link: http://www.targetscan.org/cgi-bin/targetscan/vert_70/targetscan.cgi?mirg=hsa-miR-4257
Set type: microRNA
Association: target gene-microRNA associations predicted using nonconserved miRNA seed sequences
Measurement: association by computational motif search

Genes (590):
ZEB1, ZMAT1, MLKL, S100P, IL12A, SLFN13, MTRNR2L7, ALDH1L2, BTN3A1, IQCK, ZP4, DOCK10, KLHL31, KRT6A, AASS, SLC25A17, ARL5B, ECI2, SNTB1, RASSF5, EIF1AX, ARHGEF38, AK2, LYRM1, ESD,
NEK1, SPRYD7, MRGPRX2, SIGLECL1, DIP2A, ADSS2, ASTN2, ADGRG7, ATP10D, ZNF304, TMEM35B, ZNF765, SAYSD1, ALX1, PGBDF, CDC14A, NOP2, CXorf38, XK, GPN1, SLU7, TFDP3, PEG10, TFDP1, SFXN3,
POMC, BTN3A2, EHF, ADAMTS1, LRRIQ3, ZNF623, DEPDC1B, MED24, PLD5, TANC1, FRMD7, VPS11, LDHAL6B, GHRHR, PRDM2, ASB4, PPIE, FAS, ANAPC13, MYOF, ZDHHC9, C6, CCKBR, YARS2, NAT8B,
SS18L1, LRIT3, GATAD2B, CBLL2, ADAMTS5, TFCP2, TRIM5, TRIM38, CLSTN2, GLOD4, PSMD14, KRTAP5-8, TPP2, CEP350, INMT, NETO1, DGKG, AKAP12, LCE1F, XKR5, RFESD, HAPLN2, TRIM55, NMNAT1, KCNH4,
FGF1, ZNF750, EIF5AL1, FAM153CP, ANKRD36, HAP1, AKAP5, GSTA2, TOMM70, NEMP1, SLC6A7, KAZN, PIK3R5, ADGRF3, LTBR, ZNF69, LRRC46, ACAD8, TREML4, CD300C, CLK4, NOL4, SLC10A7, RAPGEF4, NEK6,
MRPL47, RAPH1, ZNF343, SLC24A1, SLC35B2, HMGCR, BEND2, UBE3B, FBXW11, TLL1, UQCC1, PLET1, FPGT, VPS26C, TMEM139, PMPCA, OXA1L, ZNF655, SLC16A5, SEMA4G, SDR42E1, INTS6L, TRIM39, SLC37A3, GARIN5A,
PIM3, TXNL4A, HBS1L, TPK1, AGL, IFT27, FBRS, RPS6KC1, GRIA4, SRSF12, MRAP2, ANKRD45, AWAT2, MUL1, COL2A1, MASP1, RNF114, IRGQ, ZFP64, ADGRA1, LDHA, MPEG1, ODF2L, FN1, KLF7,
TUBB4A, RORB, NECTIN2, CELF1, PGAM4, PEX3, GUCA1B, PGAM1, MICALL1, CDT1, TCIRG1, CNN2, C10orf55, VEPH1, TMEM43, RPL41, SRGAP2, SEPHS2, SLC16A10, LRTOMT, POLR1D, GTF2I, OPRM1, AASDHPPT, FAM9B,
FAM9A, ACTR8, PMF1, TNS4, CSNK1E, CRK, SNX21, NOL3, GJA5, STYK1, VAT1, DEPDC5, ZNF100, PRPF40A, ZFP37, APOBEC1, PPP1R10, TAGLN2, GCLM, FAM221B, P2RY13, UBR5, ABCB5, NUDT16, COL21A1,
PTPN3, PRMT2, PRKAR2A, DEFB132, NID2, CD83, UBA6, GPNMB, NALF1, PDCD2, GALNT15, ZNF664, TRAPPC14, IDH3A, NOTCH2NLA, FAM153B, FPGT-TNNI3K, FAM9C, SFRP4, AGR3, SELENOV, CYSTM1, UBALD2, PBX1, CAPZB,
FAM169BP, TGFBR3L, TCEAL7, LINC01588, CDCA4, SMIM8, CLTCL1, GBP1, NEUROD4, IL17D, TNNI3K, SAP30BP, PLA2G6, C1GALT1, SLC5A6, LEPROT, SAP18, ABCC9, PLCG1, IFIT2, RUFY2, ZNF418, ADD2, HTR5A, ENKUR,
IFT20, AKAIN1, PRAMEF19, SULT2A1, LDB3, UQCC6, COX18, ZNF20, RBM23, TNFRSF12A, COL4A4, TBX4, C19orf73, LCP2, STK17A, AHR, WDR7, GLYATL1, UBAP2, SLC16A1, ZNF670, SH3RF1, RBM34, CFAP44, CFAP77,
GDAP2, SAMD3, LOC391003, ARSD, EID2, COXFA4, LMAN2L, RBM47, GPX6, ZNF483, HEY2, OSBPL11, EEF1AKMT3, TSPEAR, SELENOT, OR51E1, MED4, TMEM178A, GDAP1L1, GPATCH2, KIF1B, ST3GAL5, PHF20L1, CDSN, YIF1B,
ZNF563, ATCAY, TMCC3, ADD3, VEGFB, HMGCS1, SYT4, ZFP28, ABLIM3, AKR1D1, TYSND1, IRF6, LALBA, SLC16A9, CYS1, TMEM250, SFTA3, WHR1, HEATR5A, RHOU, SYNC, REXO1, SLC26A7, LUC7L, TRIO,
SS18L2, GBP3, ZNF3, MAB21L3, MYO3B, TP53INP1, AEBP2, LEPROTL1, SFT2D2, RPEL1, KLLN, CORO1B, ARL8B, NCOA2, PGD, GABPB1, SOAT1, CXCL5, PPP1R3B, ZNF551, DNAL1, SLC37A2, STPG4, CFTR, UQCC3,
SSX3, TENM4, PTP4A1, CBLN2, CUL5, AVEN, FYN, POMT2, GRIA1, KMT5B, ZNF607, PVR, GREB1, ERVFRD-1, GPX8, RAB6C, PRPH2, POR, TUBGCP3, MDC1, OVOL2, EEA1, BCCIP, MYOCD, KCND1,
HEY1, TIFA, GYG2, RBBP4, DYNC1I1, FBXO40, PA2G4, IL27RA, NEURL1, EXT2, TREH, CLMB, WSCD1, ALDH3B1, GPRC5A, KRABD3, GTPBP10, UBR1, WT1, RAB20, RPE, BAMBI, ZNF829, SUSD5, LRRC57,
VPS8, MRPS23, DUOX1, C22orf23, NRG4, CST8, TMEM215, PLS1, KLRC4-KLRK1, THNSL1, XIRP2, DDOST, SFXN2, UTP15, MYO19, DNAJC28, TCL1A, VPS33A, TRNT1, ANGEL2, RTL4, SNX5, ADAM11, PYROXD1, RRP8,
NFIA, TPM3, KLRK1, PLAAT5, E2F6, TRH, CARNS1, DZIP3, DMD, SUV39H2, TMEM108, CFAP61, HYOU1, MAX, BTBD18, CNIH1, RNMT, ZNF552, TIPRL, CCNT2, SZT2, TRIM48, ACOT13, NGRN, ACAP2,
TDRP, ZNF398, DPY19L2, MMAB, VASH2, DHRSX, XRCC5, ACYP2, SFMBT1, SLC10A2, CLEC2A, RTP1, OCLN, BRME1, NUGGC, M6PR, JAM3, TMEM105, MOB3C, TNRC6A, RAB43, RFC1, MIMS1, AIDA, APOO,
EGFL6, CASP9, RBBP9, HIF3A, FPR2, LYL1, FBXO31, CCM2L, ARHGEF17, FRA10AC1, IFT54, ADRB3, PRDM1, GPC6, ANXA6, RB1, TRIM11, ZNF587B, DEFB123, SESN2, MED8, GPX5, EYA1, CCR10, GABBR1,
OAS2, PFKFB4, STMN3, SPRR2G, SKAP2, KDM3B, CALU, ILDR2, IL3, MTMR10, SLC12A1, TBC1D2B, TTLL7, CTSW, SH2D3A, SHE, HOXC6, ADGRF2P, SLC25A44, PMVK, GEMIN5, OSBPL3, HCAR2, DIP2B, HDAC4,
SLC25A28, ZNF721, HEATR1, RPL22L1, IL1RAPL2, PHIP, PPIL2, SH2D4A, TLCD1, SSX2, VSTM4, SNAPIN, HLA-E, AP3S1, ZNF709, URGCP, GDAP1, GNB5, RECK, SOX17, FKTN, ZNF280D, RIMKLB, HLA-DPA1, ASB7,
MVB12B, UTP23, CHD4, STAMBP, PTPRJ, DHFR, POLR2K, KRTAP12-1, RRP15, PTGER3, SSX2B, KRTAP12-2, COMMD7, CRBN, LOC728392
